# PD061274

Organism: Homo sapiens
Source: Probes & Drugs

Targets (8):
- MEN1 (menin 1): biochemical pActivity 4.5
- AMPC: biochemical pActivity 4.3
- KDM4E (lysine demethylase 4E): biochemical pActivity 4.55
- RORC (RAR related orphan receptor C): biochemical pActivity 4.65
- KMT2A (lysine methyltransferase 2A): biochemical pActivity 4.5
- MAPT (microtubule associated protein tau): biochemical pActivity 4.6
- HPGD (15-hydroxyprostaglandin dehydrogenase): biochemical pActivity 4.6
- ALDH1A1 (aldehyde dehydrogenase 1 family member A1): biochemical pActivity 4.55
